Organism: Homo sapiens
Source: ChEA3 tissue library, lymphatic
Content: genes co-expressed with the factor in samples of this tissue

Co-expressed genes (300):
IL27RA, C16orf54, C11orf21, BIN2, OSBPL7, CTRL, SH3GL1P1, CASS4, NLRC3, MGAT4A, FLT3LG, DRC2, STK38, EID3, FGD3, MEI1, MATK, RGL4, TRGV10, CD7, BTN3A2, CBLB, SCML4, GPR132, HACD4,
STK10, FXYD5, TNFAIP3, PLEKHN1, MSX2P1, MTMR8, TSPAN32, PRR5, GPR171, RP11-62H7.2, RASSF1, CDC42SE1, GATA3, ABCA2, IPCEF1, TSEN54, PSTPIP1, SGSH, SLA2, ICAM3, CDC14A, TNFRSF4, RBL2, IFNL1, PIK3CD,
TOMM20P2, KLRC4-KLRK1, TMEM63A, C11orf65, ERN1, PLEKHF1, SKAP1, TTLL10, TRGV9, SMPD2, ZNF764, SCYL3, LEPROTL1, MADD, SLC5A2, P2RY8, VRK3, TRAF3IP3, ARHGAP9, PTPN22, RP11-209A2.1, KCTD7, TLDC2, BMAL1, JAK3,
ABHD15, PTPN4, C5orf58, GPR68, RAPGEF6, CCDC97, CCDC184, LEKR1, ARHGAP15, CALHM2, SLC4A10, ARMC2, DIP2A, TMEM229B, RTKN2, ADCY7, GIT2, SLFN12L, SPN, PLCXD2, AC006033.22, RP11-317B3.2, GIMAP2, EMP3, RARG,
INPP5K, BCAS2P2, SIGIRR, TRGC1, ZAP70, RASSF5, THEM5, RP11-229P13.27, PTPRCAP, ATG13, IL16, EMBP1, RUNX2, RETREG3, KLHL28, RIPK3, TSSK4, SLC60A2P1, RP11-705C15.2, TRABD, SEMA4F, AP1G2, GIMAP7, RP11-1094M14.8, RP11-114H7.1,
ZNF211, RUNX3, CORO7, CRACR2A, EMB, TRIM62, TSPYL4, SNX20, RHOXF2B, PAXX, IFITM1, LYPD4, CCR6, CH17-431G21.1, PTGER2, B3GALT4, STAT4, USP21, CARD8, TNFRSF25, IL18RAP, GPSM3, UNC13D, MPZL3, APOBEC3D,
DEF6, RP11-396M11.1, KRT17P8, RP5-1009N12.1, AGAP2, KLRK1, ZBTB16, TADA1, KLRB1, SLAMF6, LIN37, PLA2G6, EFHC2, PRKCQ, ZNF671, RP11-266L9.4, MYO1F, DOK2, S1PR4, RP11-402J7.2, THEM4, FUT7, UBAC2, COLQ, RP3-497J21.1,
TSSK6, FARS2, AC013264.1, TAPBP, PTGDR, KLF12, GALT, CD200R1, OCM, CD47, RNF125, UPK3BP1, GPR83, IL2RG, LIN52, TINF2, TMOD4, RPS3AP46, NHERF1, SENP7, TRGV7, RAB37, OR7M1P, PAN3, CLIC3,
UBIAD1, ST8SIA1, GALC, TIAM1, FAM120B, SARAF, HMGN1P14, ELAPOR1, SAMD3, RP11-694O4.1, NPRL2, REC8, MTND6P18, AL513412.1, EXOC8, RABGAP1L, SLC25A35, IL7R, RGS14, TBCC, AC107982.4, PCIF1, RP11-154D6.2, ADAM8, PIK3R5,
CYB561D2, TTC31, IST1, NMRK1, CXCR3, ZNF81, HCST, RP11-727F15.14, RP11-556O9.4, SLC61A1, PBXIP1, RASSF7, PCID2, CAPN12, CLEC2B, TC2N, STN1, RP11-24B13.2, GPR174, JAML, BORCS7-ASMT, AC006509.7, RP4-738P11.4, WDFY2, PERM1,
MTND4P14, CIMAP2, CACNB1, RP11-217O12.1, STK26, AK3P5, CRIP1, ATF7IP2, SEPTIN1, XCL1, ASTE1, NUDT16L1, BIN2P1, UCP3, EML4, ZNF582, IL12RB1, MOB3A, RP11-863K10.4, LPAR6, PTPN7, NBPF2P, AL358852.1, MLLT3, RP11-686D22.10,
M6PR, CATSPER1, OTUD5, OR1AB1P, TRBVB, CATSPER2P1, NAALADL1, ZNF30, MAML1, FAM169A, KIT, MVB12B, ACD, TXK, TNFSF11, MTND2P8, CDADC1, BTBD7P1, IFITM2, GVINP1, TMEM216, B9D2, AC010412.1, AC022405.1, CD69

Transcription factor: SNAI3 (snail family transcriptional repressor 3)
